Organism: Mus musculus
Source: miEAA, NPInter mature

microRNAs (14):
mmu-miR-136-5p, mmu-miR-149-5p, mmu-miR-296-5p, mmu-miR-3064-5p, mmu-miR-3085-3p, mmu-miR-326-3p, mmu-miR-330-5p, mmu-miR-331-3p, mmu-miR-346-5p, mmu-miR-378a-3p, mmu-miR-6339, mmu-miR-874-3p, mmu-miR-99a-5p, mmu-miR-99b-5p

microRNA set: Mrap
